Organism: Danio rerio
Source: ZFIN single-gene phenotypes, by affected structure or process
Aspect: zebrafish anatomy

Genes whose perturbation gives this phenotype (16):
- acvrl1 (activin A receptor like type 1): (condensed) acvrl1<y6/y6> ZDB-PUB-080512-6
- chn: (absent) chn<b146> (AB) ZDB-PUB-961014-987
- cyp26b1 (cytochrome P450 family 26 subfamily B member 1): (malformed) WT + MO5-cyp26b1 ZDB-PUB-081022-35; (malformed) cyp26b1<ti230g/ti230g> ZDB-PUB-081022-35
- disc1 (DISC1 scaffold protein): (aplastic) WT + MO1-disc1 ZDB-PUB-081114-9
- fgf3 (fibroblast growth factor 3): (aplastic) WT + MO1-fgf3 ZDB-PUB-040826-7
- flc: (mislocalised ventrally) flc<m370/m370> (AB) ZDB-PUB-970210-31
- fosab (Fos proto-oncogene, AP-1 transcription factor subunit b): (decreased amount) WT + CRISPR1-fosab + CRISPR2-fosab ZDB-PUB-230904-62; (decreased amount) WT + MO2-fosab ZDB-PUB-230904-62
- gcm2 (GCM transcription factor 2): (decreased size) WT + MO5-gcm2 ZDB-PUB-040826-7
- gro: (mislocalised ventrally) gro<m752/m752> (AB) ZDB-PUB-970210-31; (mislocalised ventrally) gro<m643/m643> (AB) ZDB-PUB-970210-31
- h3-3a (H3.3 histone A): (absent) h3f3a<db1092/db1092> ZDB-PUB-121012-9
- pel: (mislocalised ventrally) pel<m207/m207> (AB) ZDB-PUB-970210-31; (mislocalised ventrally) pel<m202/m202> (AB) ZDB-PUB-970210-31
- pitx2 (paired-like homeodomain 2): (hypoplastic) WT + MO4-pitx2 ZDB-PUB-120207-8
- tnnt2a (troponin T type 2a (cardiac)): (condensed) WT + MO1-tnnt2a ZDB-PUB-080512-6
- tp73 (tumor protein p73): (undulate) WT + MO1-tp73 ZDB-PUB-050105-1; (decreased size) WT + MO1-tp73 ZDB-PUB-050105-1
- unc45a (unc-45 myosin chaperone A): (condensed) unc45a<tr12/tr12>; la116Tg; sd2Tg ZDB-PUB-080512-6; (condensed) unc45a<tr12/tr12> ZDB-PUB-080512-6
- unc45b (unc-45 myosin chaperone B): (mislocalised ventrally) AB + MO1-unc45b ZDB-PUB-061229-29; (structure) AB + MO1-unc45b ZDB-PUB-061229-29

Phenotype: basibranchial
Median elements that are ossified within copulae and are not assigned to a specific branchial arch number. They articulate posterolaterally with the hypobranchials.
Identifier: ZFA:0000170
Synonyms: basibranchials
Parent terms: is a endochondral bone; part of pharyngeal arch 3-7 skeleton
